Organism: Homo sapiens
Source: Enrichr library HuBMAP ASCTplusB augmented 2022
Set type: marker genes of a cell type
Resource: https://hubmapconsortium.github.io/ccf-asct-reporter/

Genes (103):
ANKLE2 ASB1 C12orf43 CC2D1B CCNY CEP104 CEP164 CEP250 CEP89 COA7 COX18 CRCP DDX19A DESI1 DHX57 DLST DNAJC14 DNAL1 ERGIC1 FAM20B FCF1 FITM2 GATAD1 GATC GATD1
GMEB1 GNE GPN2 GPR107 GSR HAUS2 HEATR3 IRGQ JRK KCTD21 LIMD1 MAVS MCM3AP MED22 METTL16 METTL2B METTL6 MTF1 NAIF1 NEFHP1 NMNAT1 NOM1 NUDT16 NUP43 OPA3
PDCD7 PEX26 PIP5K1A PMS2CL POFUT4 POLR1A PPM1F PPP1R8 QRSL1 RGP1 RPL7L1 RPP14 RUNDC1 SEC14L1 SLC35E1 SLC37A3 SLC67A2 SLC7A6 SMCR8 SMURF1 SMYD4 SPRING1 STEEP1 STK10 TADA2B
TAF5L TANGO6 TATDN2 TBC1D24 TIMM29 TMEM120B TMEM231 TOP3A TSLIG2 TTPAL UBE3C UBN1 UBXN2A UBXN7 UCHL1 UGGT1 VHL VPS53 WDR82 ZBTB40 ZKSCAN5 ZNF329 ZNF45 ZNF609 ZNF623
ZNF664 ZNF740 ZSCAN29

Gene list: neuron - Skin
